Organism: Mus musculus
Source: MSigDB 2026.2.Mm, Mammalian Phenotype Ontology

Members (5):
- Gnptab (N-acetylglucosamine-1-phosphate transferase, alpha and beta subunits)
- Asah1 (N-acylsphingosine amidohydrolase 1)
- Atp2a2 (ATPase, Ca++ transporting, cardiac muscle, slow twitch 2)
- Hmga2 (high mobility group AT-hook 2)
- Lmna (lamin A)

Set: MP_PENIS_PROLAPSE
inability to withdraw the penis into the prepuce (the fold of skin covering the glans penis), other than a paraphimosis; not to be confused with phimosis
Exact source: MP:0009105
